# ZNF490

Organism: Homo sapiens
Source: miEAA, NPInter mature

microRNAs (10):
- hsa-miR-587
- hsa-miR-374b-3p
- hsa-miR-335-3p
- hsa-miR-410-3p
- hsa-miR-4305
- hsa-miR-548d-3p
- hsa-miR-1226-3p
- hsa-miR-656-3p
- hsa-miR-1179
- hsa-miR-3065-3p
